Organism: Schizosaccharomyces pombe
Source: Gene Ontology annotations
Aspect: molecular function
Evidence codes: IEA electronic annotation

Genes annotated directly (2):
- mrm1 (ribose methyltransferase): enables, IEA
- spb1 (rRNA methyltransferase Spb1): enables, IEA

Further genes annotated to more specific terms (4):
fib1, hen1, mrm2, mrm202

GO term: RNA 2'-O-methyltransferase activity
Catalysis of the reaction: S-adenosyl-L-methionine + RNA = S-adenosyl-L-homocysteine + RNA containing 2'-O-methylribonucleotide.
Identifier: GO:0062105
Parent terms: is a O-methyltransferase activity; is a RNA methyltransferase activity
Child terms with annotated genes: rRNA (uridine-2'-O-ribose)-methyltransferase activity (3); rRNA (guanosine-2'-O-ribose)-methyltransferase activity (1); small RNA 2'-O-ribose methyltransferase activity (2)
